Organism: Schizosaccharomyces pombe
Source: PomBase single-locus phenotype annotations

Genes whose perturbation gives this phenotype (3):
- cdc13 (G2/M B-type cyclin Cdc13): cdc13+ (wild_type, Knockdown, Western blot assay) PMID:17531813
- sid2 (serine/threonine protein kinase (NDR family) Sid2): sid2-250 (amino_acid_mutation, Not assayed or wild type, microscopy) PMID:22684255
- mob1 (Sid2-Mob1 kinase complex regulatory subunit Mob1): mob1-E9 (unknown, Not assayed or wild type, microscopy) PMID:22684255

Phenotype: increased protein level during mitotic G2 phase
A cell phenotype observed in the vegetative growth phase of the life cycle in which the amount of protein measured in a cell during G2 phase of the mitotic cell cycle is higher than normal. Total protein or a specific protein may be affected.
Identifier: FYPO:0006291
Synonyms: increased protein level during mitotic G2 phase during vegetative growth
Parent terms: is a increased protein level during vegetative growth
